Structure: body region
Species: Caenorhabditis elegans
Database: Alliance of Genome Resources curated wild-type expression
Description: region of the body by which tissues, cells or cell parts are classified
Identifier: WBbt:0005738
Parent terms: is a Anatomy
Child terms with annotated genes: head (3082); midbody (846); tail (1919); body wall (40); digestive tract (3468); reproductive tract (1380); pseudocoelom (10); anal region (42); gonadal primordium (76); nose (1)
Further genes annotated only to more specific terms: 4909

Genes expressed here (80):
- snr-1 (Small nuclear ribonucleoprotein Sm D3): (Nematoda Life Stage, in situ reporter) PMID:15338614
- oga-1 (protein O-GlcNAcase): (Nematoda Life Stage, in situ reporter) PMID:15338614
- F26A1.8 (Membrane transporter protein): (Nematoda Life Stage, in situ reporter) PMID:15338614
- unc-57 (Endophilin-A homolog): (Nematoda Life Stage, in situ reporter) PMID:15338614
- Y47G6A.7 (Sugar phosphate transporter domain-containing protein): (Nematoda Life Stage, in situ reporter) PMID:15338614
- vps-37 (VPS37 C-terminal domain-containing protein): (Nematoda Life Stage, in situ reporter) PMID:15338614
- nath-10 (RNA cytidine acetyltransferase): (Nematoda Life Stage, in situ reporter) PMID:15338614
- acl-2 (1-acylglycerol-3-phosphate O-acyltransferase;Putative 1-acyl-sn-glycerol-3-phosphate acyltransferase acl-2): (Nematoda Life Stage, in situ reporter) PMID:15338614
- syf-1 (Pre-mRNA-splicing factor SYF1): (Nematoda Life Stage, in situ reporter) PMID:15338614
- ptl-1 (Microtubule-associated protein): (Nematoda Life Stage, in situ reporter) PMID:15338614
- ptr-19 (SSD domain-containing protein): (Nematoda Life Stage, in situ reporter) PMID:15338614
- sad-1 (Serine/threonine kinase SAD-1): (Nematoda Life Stage, in situ reporter) PMID:15338614
- twk-6 (Potassium channel domain-containing protein): (Nematoda Life Stage, in situ reporter) PMID:15338614
- smc-4 (Structural maintenance of chromosomes protein 4): (Nematoda Life Stage, in situ reporter) PMID:15338614
- idhb-1 (putative isocitrate dehydrogenase): (Nematoda Life Stage, in situ reporter) PMID:15338614
- lin-22 (Helix-loop-helix protein lin-22): (Nematoda Life Stage, in situ reporter) PMID:15338614
- mboa-6 (Lysophospholipid acyltransferase 5): (Nematoda Life Stage, in situ reporter) PMID:15338614
- nhr-112 (Nuclear receptor domain-containing protein): (Nematoda Life Stage, in situ reporter) PMID:15338614
- abce-1 (ABC transporter, class E): (Nematoda Life Stage, in situ reporter) PMID:15338614
- pqbp-1.1 (WW domain-containing protein): (Nematoda Life Stage, in situ reporter) PMID:15338614
- cct-7 (T-complex protein 1 subunit eta): (Nematoda Life Stage, in situ reporter) PMID:15338614
- Y82E9BR.14 (Glycolipid transfer protein domain-containing protein): (Nematoda Life Stage, in situ reporter) PMID:15338614
- mdt-15 (Mediator of RNA polymerase II transcription subunit 15): (Nematoda Life Stage, in situ reporter) PMID:15338614
- stdh-1 (Putative steroid dehydrogenase 1): (Nematoda Life Stage, in situ reporter) PMID:15338614
- sftb-2 (PSP proline-rich domain-containing protein): (Nematoda Life Stage, in situ reporter) PMID:15338614
- let-756 (Protein let-756): (Nematoda Life Stage, in situ reporter) PMID:15338614
- copd-1 (putative coatomer subunit delta): (Nematoda Life Stage, in situ reporter) PMID:15338614
- rnr-1 (Ribonucleoside-diphosphate reductase large subunit): (Nematoda Life Stage, in situ reporter) PMID:15338614
- sdhb-1 (Succinate dehydrogenase): (Nematoda Life Stage, in situ reporter) PMID:15338614
- F10E7.5 (Ribosome assembly factor mrt4): (Nematoda Life Stage, in situ reporter) PMID:15338614
- cdgs-1 (Phosphatidate cytidylyltransferase): (Nematoda Life Stage, in situ reporter) PMID:15338614
- sti-1 (Stress-induced-phosphoprotein 1): (Nematoda Life Stage, in situ reporter) PMID:15338614
- bec-1 (Beclin homolog): (Nematoda Life Stage, in situ reporter) PMID:15338614
- unc-73 (CRAL-TRIO domain-containing protein;DH domain-containing protein;Rho guanine nucleotide exchange factor 26;Triple functional domain protein): (Nematoda Life Stage, in situ reporter) PMID:15338614
- octr-1 (G-protein coupled receptors family 1 profile domain-containing protein): (Nematoda Life Stage, in situ reporter) PMID:15338614
- sahd-1 (Deoxynucleoside triphosphate triphosphohydrolase sahd-1): (Nematoda Life Stage, in situ reporter) PMID:15338614
- C38H2.2 (Glycoprotein-N-acetylgalactosamine 3-beta-galactosyltransferase 1): (Nematoda Life Stage, in situ reporter) PMID:15338614
- sams-5 (putative S-adenosylmethionine synthase 5): (Nematoda Life Stage, in situ reporter) PMID:15338614
- egli-1 (Transmembrane protein 41 homolog): (Nematoda Life Stage, in situ reporter) PMID:15338614
- gid-8 (CTLH domain-containing protein): (Nematoda Life Stage, in situ reporter) PMID:15338614
- gpa-10 (Guanine nucleotide-binding protein alpha-10 subunit): (Nematoda Life Stage, in situ reporter) PMID:15338614
- hlh-8 (Twist-related protein): (Nematoda Life Stage, in situ reporter) PMID:15338614
- his-64 (Histone H4): (Nematoda Life Stage, in situ reporter) PMID:15338614
- Y32H12A.8 (WDR59/RTC1-like RING zinc finger domain-containing protein): (Nematoda Life Stage, in situ reporter) PMID:15338614
- rege-1 (Endoribonuclease rege-1): (Nematoda Life Stage, in situ reporter) PMID:15338614
- xbx-6 (Protein lifeguard 1-like): (Nematoda Life Stage, in situ reporter) PMID:15338614
- ant-1.4 (ADP/ATP translocase): (Nematoda Life Stage, in situ reporter) PMID:15338614
- mig-6 (Papilin): (Nematoda Life Stage, in situ reporter) PMID:15338614
- grl-2 (Ground-like domain-containing protein): (Nematoda Life Stage, in situ reporter) PMID:15338614
- inx-9 (Innexin): (Nematoda Life Stage, in situ reporter) PMID:15338614
- ceh-48 (One cut domain family member): (Nematoda Life Stage, in situ reporter) PMID:15338614
- cox-17 (Cytochrome c oxidase copper chaperone): (Nematoda Life Stage, in situ reporter) PMID:15338614
- ubql-1 (Ubiquilin): (Nematoda Life Stage, in situ reporter) PMID:15338614
- ZC317.1 (pseudo): (Nematoda Life Stage, in situ reporter) PMID:15338614
- R13H7.2 (G-protein coupled receptors family 1 profile domain-containing protein): (Nematoda Life Stage, in situ reporter) PMID:15338614
- nuo-3 (NADH dehydrogenase): (Nematoda Life Stage, in situ reporter) PMID:15338614
- ldp-1 (Lipid droplet localized protein): (Nematoda Life Stage, in situ reporter) PMID:15338614
- vps-2 (Charged multivesicular body protein 2a): (Nematoda Life Stage, in situ reporter) PMID:15338614
- zipt-17 (Zrt (ZRT), Irt- (IRT-) like Protein Transporter): (Nematoda Life Stage, in situ reporter) PMID:15338614
- prx-11 (Peroxisomal biogenesis factor 11): (Nematoda Life Stage, in situ reporter) PMID:15338614
- srd-15 (G-protein coupled receptors family 1 profile domain-containing protein): (Nematoda Life Stage, in situ reporter) PMID:15338614
- ets-4 (Transcription factor ets-4): (Nematoda Life Stage, in situ reporter) PMID:15338614
- ctsa-1.1 (Serine carboxypeptidase ctsa-1.1): (Nematoda Life Stage, in situ reporter) PMID:15338614
- wdr-23 (DDB1- and CUL4-associated factor 11 homolog): (Nematoda Life Stage, in situ reporter) PMID:15338614
- lin-28 (Protein lin-28): (Nematoda Life Stage, in situ reporter) PMID:15338614
- hlh-30 (Helix-loop-helix protein 30): (Nematoda Life Stage, in situ reporter) PMID:15338614
- mct-6 (Major facilitator superfamily (MFS) profile domain-containing protein): (Nematoda Life Stage, in situ reporter) PMID:15338614
- unc-122 (Olfactomedin-like domain-containing protein): (Nematoda Life Stage, in situ reporter) PMID:15338614
- T09F3.2 (uncharacterized protein): (Nematoda Life Stage, in situ reporter) PMID:15338614
- sir-2.2 (NAD-dependent protein deacylase sir-2.2): (Nematoda Life Stage, in situ reporter) PMID:15338614
- mcm-2 (DNA replication licensing factor MCM2): (Nematoda Life Stage, in situ reporter) PMID:15338614
- abch-1 (ABC transporter domain-containing protein): (Nematoda Life Stage, in situ reporter) PMID:15338614
- Y53C12B.1 (U3 small nucleolar RNA-associated protein 13 C-terminal domain-containing protein): (Nematoda Life Stage, in situ reporter) PMID:15338614
- mtss-1 (Single-stranded DNA-binding protein, mitochondrial): (Nematoda Life Stage, in situ reporter) PMID:15338614
- atp-2 (ATP synthase subunit beta, mitochondrial): (Nematoda Life Stage, in situ reporter) PMID:15338614
- clh-6 (Chloride channel protein): (Nematoda Life Stage, in situ reporter) PMID:15338614
- dnc-2 (putative dynactin subunit 2): (Nematoda Life Stage, in situ reporter) PMID:15338614
- rap-2 (small monomeric GTPase): (Nematoda Life Stage, in situ reporter) PMID:15338614
- pdfr-1 (Calcitonin receptor-like protein 1): (Nematoda Life Stage, in situ reporter) PMID:15338614
- mcm-7 (DNA replication licensing factor MCM7): (Nematoda Life Stage, in situ reporter) PMID:15338614
